# Cranial nerve paralysis

Organism: Homo sapiens
Source: Human Phenotype Ontology gene annotations

Genes with this phenotype in their diseases (116):
- AIP (AHR interacting HSP90 co-chaperone): Prolactinoma (ORPHA:2965, occasional); Acromegaly (ORPHA:963, occasional)
- AKT1 (AKT serine/threonine kinase 1): Meningioma (ORPHA:2495, occasional)
- AKT3 (AKT serine/threonine kinase 3): Hemimegalencephaly (ORPHA:99802, occasional)
- BAP1 (BRCA1 associated deubiquitinase 1): Meningioma (ORPHA:2495, occasional)
- BORCS5 (BLOC-1 related complex subunit 5): Infantile osteopetrosis with neuroaxonal dysplasia (ORPHA:85179, frequent)
- BRCA1 (BRCA1 DNA repair associated): Fanconi anemia (ORPHA:84, occasional)
- BRCA2 (BRCA2 DNA repair associated): Fanconi anemia (ORPHA:84, occasional)
- BRIP1 (BRCA1 interacting DNA helicase 1): Fanconi anemia (ORPHA:84, occasional)
- C4A (complement C4A (Chido/Rodgers blood group)): Behçet disease (ORPHA:117, occasional)
- CA2 (carbonic anhydrase 2): Osteopetrosis with renal tubular acidosis (ORPHA:2785, occasional)
- CASZ1 (castor zinc finger 1): 1p36 deletion syndrome (ORPHA:1606, occasional)
- CCR1 (C-C motif chemokine receptor 1): Behçet disease (ORPHA:117, occasional)
- CD4 (CD4 molecule): Whipple disease (ORPHA:3452, occasional)
- CDH23 (cadherin related 23): Prolactinoma (ORPHA:2965, occasional); TSH-secreting pituitary adenoma (ORPHA:91347, occasional)
- CHD7 (chromodomain helicase DNA binding protein 7): CHARGE syndrome (ORPHA:138, occasional)
- CLCN7 (Cl-/H+ antiporter 7): Autosomal recessive malignant osteopetrosis (ORPHA:667, occasional); Albers-Schönberg osteopetrosis (ORPHA:53, very frequent)
- CTLA4 (cytotoxic T-lymphocyte associated protein 4): Granulomatosis with polyangiitis (ORPHA:900, occasional)
- DACT1 (dishevelled binding antagonist of beta catenin 1): Townes-Brocks syndrome (ORPHA:857, occasional)
- DKK1 (dickkopf Wnt signaling pathway inhibitor 1): Arnold-Chiari malformation type I (ORPHA:268882, frequent)
- DNASE1L3 (deoxyribonuclease 1L3): Hypocomplementemic urticarial vasculitis (ORPHA:36412, occasional)
- ERAP1 (endoplasmic reticulum aminopeptidase 1): Behçet disease (ORPHA:117, occasional)
- ERCC4 (ERCC excision repair 4, endonuclease catalytic subunit): Fanconi anemia (ORPHA:84, occasional)
- ESCO2 (establishment of sister chromatid cohesion N-acetyltransferase 2): Roberts-SC phocomelia syndrome (OMIM:268300)
- FAAP100 (FA core complex associated protein 100): Fanconi anemia (ORPHA:84, occasional)
- FANCA (FA complementation group A): Fanconi anemia (ORPHA:84, occasional)
- FANCB (FA complementation group B): Fanconi anemia (ORPHA:84, occasional)
- FANCC (FA complementation group C): Fanconi anemia (ORPHA:84, occasional)
- FANCD2 (FA complementation group D2): Fanconi anemia (ORPHA:84, occasional)
- FANCE (FA complementation group E): Fanconi anemia (ORPHA:84, occasional)
- FANCF (FA complementation group F): Fanconi anemia (ORPHA:84, occasional)
- FANCG (FA complementation group G): Fanconi anemia (ORPHA:84, occasional)
- FANCI (FA complementation group I): Fanconi anemia (ORPHA:84, occasional)
- FANCL (FA complementation group L): Fanconi anemia (ORPHA:84, occasional)
- FANCM (FA complementation group M): Fanconi anemia (ORPHA:84, occasional)
- FAS (Fas cell surface death receptor): Behçet disease (ORPHA:117, occasional)
- GABRD (gamma-aminobutyric acid type A receptor subunit delta): 1p36 deletion syndrome (ORPHA:1606, occasional)
- GPR101 (G protein-coupled receptor 101): Acromegaly (ORPHA:963, occasional)
- HLA-B (major histocompatibility complex, class I, B): Behçet disease (ORPHA:117, occasional)
- HLA-DPA1 (major histocompatibility complex, class II, DP alpha 1): Granulomatosis with polyangiitis (ORPHA:900, occasional)
- HLA-DPB1 (major histocompatibility complex, class II, DP beta 1): Granulomatosis with polyangiitis (ORPHA:900, occasional)
- HMBS (hydroxymethylbilane synthase): Acute intermittent porphyria (ORPHA:79276, frequent)
- HSPG2 (heparan sulfate proteoglycan 2): 1p36 deletion syndrome (ORPHA:1606, occasional)
- IDH1 (isocitrate dehydrogenase (NADP(+)) 1): Ollier disease (ORPHA:296, occasional); Maffucci syndrome (ORPHA:163634, occasional)
- IDH2 (isocitrate dehydrogenase (NADP(+)) 2): Ollier disease (ORPHA:296, occasional); Maffucci syndrome (ORPHA:163634, occasional)
- IFNGR1 (interferon gamma receptor 1): Behçet disease (ORPHA:117, occasional)
- IL10 (interleukin 10): Behçet disease (ORPHA:117, occasional)
- IL12A (interleukin 12A): Behçet disease (ORPHA:117, occasional)
- IL12A-AS1 (IL12A antisense RNA 1): Behçet disease (ORPHA:117, occasional)
- IL23R (interleukin 23 receptor): Behçet disease (ORPHA:117, occasional)
- IRF4 (interferon regulatory factor 4): Whipple disease (ORPHA:3452, occasional)
- KCNAB2 (potassium voltage-gated channel subfamily A regulatory beta subunit 2): 1p36 deletion syndrome (ORPHA:1606, occasional)
- KLRC4 (killer cell lectin like receptor C4): Behçet disease (ORPHA:117, occasional)
- LMNA (lamin A/C): Familial partial lipodystrophy, Dunnigan type (ORPHA:2348, occasional)
- LUZP1 (leucine zipper protein 1): 1p36 deletion syndrome (ORPHA:1606, occasional)
- LYST (lysosomal trafficking regulator): Chediak-Higashi syndrome (OMIM:214500); Chédiak-Higashi syndrome (ORPHA:167, occasional)
- MAD2L2 (mitotic arrest deficient 2 like 2): Fanconi anemia (ORPHA:84, occasional)
- MEFV (MEFV innate immunity regulator, pyrin): Behçet disease (ORPHA:117, occasional)
- MEN1 (menin 1): Prolactinoma (ORPHA:2965, occasional)
- MMP23B (matrix metallopeptidase 23B): 1p36 deletion syndrome (ORPHA:1606, occasional)
- MTOR (mechanistic target of rapamycin kinase): Hemimegalencephaly (ORPHA:99802, occasional)
- MYD88 (MYD88 innate immune signal transduction adaptor): Waldenström macroglobulinemia (ORPHA:33226, occasional)
- MYMK (myomaker, myoblast fusion factor): Carey-Fineman-Ziter syndrome (ORPHA:1358, frequent)
- MYMX (myomixer, myoblast fusion factor): Carey-Fineman-Ziter syndrome (ORPHA:1358, frequent)
- NF2 (NF2, moesin-ezrin-radixin like (MERLIN) tumor suppressor): Meningioma (ORPHA:2495, occasional); Full NF2-related schwannomatosis (ORPHA:637, occasional)
- NLRP3 (NLR family pyrin domain containing 3): Muckle-Wells syndrome (ORPHA:575, very frequent)
- NRAS (NRAS proto-oncogene, GTPase): Neurocutaneous Melanosis (OMIM:249400)
- OSTM1 (osteoclastogenesis associated transmembrane protein 1): Autosomal recessive malignant osteopetrosis (ORPHA:667, occasional)
- PALB2 (partner and localizer of BRCA2): Fanconi anemia (ORPHA:84, occasional)
- PDGFB (platelet derived growth factor subunit B): Meningioma (ORPHA:2495, occasional)
- PDPN (podoplanin): 1p36 deletion syndrome (ORPHA:1606, occasional)
- PIK3CA (phosphatidylinositol-4,5-bisphosphate 3-kinase catalytic subunit alpha): Meningioma (ORPHA:2495, occasional); Hemimegalencephaly (ORPHA:99802, occasional)
- PLXND1 (plexin D1): Moebius syndrome (ORPHA:570, very frequent)
- PMP22 (peripheral myelin protein 22): Hereditary neuropathy with liability to pressure palsies (ORPHA:640, occasional)
- PRDM16 (PR/SET domain 16): 1p36 deletion syndrome (ORPHA:1606, occasional)
- PRKCZ (protein kinase C zeta): 1p36 deletion syndrome (ORPHA:1606, occasional)
- PRTN3 (proteinase 3): Granulomatosis with polyangiitis (ORPHA:900, occasional)
- PTEN (phosphatase and tensin homolog): Lhermitte-Duclos disease (ORPHA:65285, very frequent)
- PTH1R (parathyroid hormone 1 receptor): Ollier disease (ORPHA:296, occasional)
- PTPN11 (protein tyrosine phosphatase non-receptor type 11): Metachondromatosis (ORPHA:2499, very frequent)
- PTPN22 (protein tyrosine phosphatase non-receptor type 22): Granulomatosis with polyangiitis (ORPHA:900, occasional)
- RAD51 (RAD51 recombinase): Fanconi anemia (ORPHA:84, occasional)
- RAD51C (RAD51 paralog C): Fanconi anemia (ORPHA:84, occasional)
- RERE (arginine-glutamic acid dipeptide repeats): 1p36 deletion syndrome (ORPHA:1606, occasional)
- REV3L (REV3 like, DNA directed polymerase zeta catalytic subunit): Moebius syndrome (ORPHA:570, very frequent)
- RFWD3 (ring finger and WD repeat domain 3): Fanconi anemia (ORPHA:84, occasional)
- SALL1 (spalt like transcription factor 1): Townes-Brocks syndrome (ORPHA:857, occasional)
- SDHA (succinate dehydrogenase complex flavoprotein subunit A): Carney-Stratakis syndrome (ORPHA:97286, frequent)
- SDHAF2 (succinate dehydrogenase complex assembly factor 2): pheochromocytoma/paraganglioma syndrome 2 (OMIM:601650)
- SDHB (succinate dehydrogenase complex iron sulfur subunit B): Carney-Stratakis syndrome (ORPHA:97286, frequent); pheochromocytoma/paraganglioma syndrome 4 (OMIM:115310)
- SDHC (succinate dehydrogenase complex subunit C): Carney-Stratakis syndrome (ORPHA:97286, frequent); pheochromocytoma/paraganglioma syndrome 3 (OMIM:605373)
- SDHD (succinate dehydrogenase complex subunit D): Carney-Stratakis syndrome (ORPHA:97286, frequent); pheochromocytoma/paraganglioma syndrome 1 (OMIM:168000)
- SEMA3E (semaphorin 3E): CHARGE syndrome (ORPHA:138, occasional)
- SKI (SKI proto-oncogene): 1p36 deletion syndrome (ORPHA:1606, occasional)
- SLC52A2 (solute carrier family 52 member 2): Brown-Vialetto-van Laere syndrome 2 (OMIM:614707)
- SLC52A3 (solute carrier family 52 member 3): Brown-Vialetto-van Laere syndrome 1 (OMIM:211530)
- SLX4 (SLX4 structure-specific endonuclease subunit): Fanconi anemia (ORPHA:84, occasional)
- SMARCB1 (SWI/SNF related BAF chromatin remodeling complex subunit B1): Meningioma (ORPHA:2495, occasional); Atypical teratoid rhabdoid tumor (ORPHA:99966, occasional)
- SMARCE1 (SWI/SNF related BAF chromatin remodeling complex subunit E1): Meningioma (ORPHA:2495, occasional)
- SMO (smoothened, frizzled class receptor): Meningioma (ORPHA:2495, occasional)
- SNX10 (sorting nexin 10): Autosomal recessive malignant osteopetrosis (ORPHA:667, occasional)
- SOST (sclerostin): SOST-related sclerosing bone dysplasia (OMIM:239100)
- SPEN (spen family transcriptional repressor): 1p36 deletion syndrome (ORPHA:1606, occasional)
- STAT4 (signal transducer and activator of transcription 4): Behçet disease (ORPHA:117, occasional)
- SUFU (SUFU negative regulator of hedgehog signaling): Meningioma (ORPHA:2495, occasional)
- TCIRG1 (T cell immune regulator 1, ATPase H+ transporting V0 subunit a3): autosomal recessive osteopetrosis 1 (OMIM:259700, 1/5); Autosomal recessive malignant osteopetrosis (ORPHA:667, occasional)
- TERT (telomerase reverse transcriptase): Meningioma (ORPHA:2495, occasional)
- TLR4 (toll like receptor 4): Behçet disease (ORPHA:117, occasional)
- TMEM67 (transmembrane protein 67): RHYNS syndrome (ORPHA:140976, frequent)
- TNFRSF11A (TNF receptor superfamily member 11a): Paget disease of bone 2, early-onset (OMIM:602080)
- TNFRSF1A (TNF receptor superfamily member 1A): Tumor necrosis factor receptor 1 associated periodic syndrome (ORPHA:32960, occasional)
- TNFSF11 (TNF superfamily member 11): Autosomal recessive malignant osteopetrosis (ORPHA:667, occasional)
- TRAF7 (TNF receptor associated factor 7): Meningioma (ORPHA:2495, occasional)
- UBAC2 (UBA domain containing 2): Behçet disease (ORPHA:117, occasional)
- UBE2T (ubiquitin conjugating enzyme E2 T): Fanconi anemia (ORPHA:84, occasional)
- UBE4B (ubiquitination factor E4B): 1p36 deletion syndrome (ORPHA:1606, occasional)
- XRCC2 (X-ray repair cross complementing 2): Fanconi anemia (ORPHA:84, occasional)

Further genes annotated to more specific terms (172):
ABCA1 ABCB7 ACTA1 ADA2 ADCY6 ADGRG1 ADNP ALG14 ALG2 AMER1 ANGPTL6 ANKH ANO5 ANTXR1 ASAH1 BAG3 BCL11A BICRA BIN1 BMS1 BTNL2 CAPN3 CCDC174 CFL2 CHCHD10
CHKB CHN1 CHRNA1 CHRNB1 CHRND CHRNE CNTNAP1 COL12A1 COL13A1 COL3A1 COL6A1 COL6A2 COLQ CRLF1 CRPPA CRYAB CTNNB1 DES DLL4 DMPK DNAJB6 DNM2 DPAGT1 EBF3 ENG
EYA1 FKRP FKTN FRG1 GAN GFPT1 GJA1 GJC2 GLE1 GMPPB GNE GSN HK1 HLA-DRB1 HOXB1 ITGB4 ITPR1 ITPR3 JPH1 KBTBD13 KIF1B KLHL40 KLHL41 KMT2D KY
LAMA2 LAMB2 LARGE1 LMOD3 LRP12 LRP4 LRP5 MAFB MEGF10 MGME1 MPZ MTM1 MTMR14 MTMR2 MTRFR MUSK MYH7 MYL2 MYPN NAXE NEB NEFL NOD2 NOTCH3 PABPN1
PEX1 PEX10 PEX11B PEX12 PEX13 PEX14 PEX16 PEX19 PEX2 PEX26 PEX3 PEX5 PEX6 PI4KA PLEC POLG POLG2 POMT1 POMT2 PSAP PTDSS1 PTRH2 PUF60 REL RRM1
RRM2B RYR1 SALL4 SCO2 SELENON SGCD SH3TC2 SHMT2 SIX1 SIX5 SLC12A6 SLC19A3 SLC25A4 SLC39A14 SLC5A7 SMCHD1 SPEG SPTBN4 SQSTM1 SRPX2 STAG2 SUCLA2 SUPT16H SYNE1 TFAP2A
TGFB1 TGFBR3 THSD1 TK2 TOP3A TOR1A TPM2 TPM3 TRIM32 TRPV4 TTN TUBB3 TUBB6 TWNK UBA1 UBA2 UGT1A1 VCP WDR26 XPO1 YME1L1 ZC4H2

Identifier: HP:0006824
Synonyms: Cranial nerve palsies; Cranial nerve palsy; Cranial nerve paresis
Parent terms: is a Abnormal cranial nerve physiology
Child terms with annotated genes: Abducens palsy (10); Fourth cranial nerve palsy (4); Facial palsy (185); Oculomotor nerve palsy (29)
